GO0030857 negative regulation of epithelial cell differentiation
Homo sapiens, miEAA, miRWalk GO mature

microRNAs (60):
hsa-miR-15a-5p, hsa-miR-338-3p, hsa-miR-302a-3p, hsa-miR-200c-3p, hsa-miR-424-5p, hsa-miR-1-3p, hsa-miR-19b-1-5p, hsa-miR-26b-5p, hsa-miR-103a-3p, hsa-miR-183-5p, hsa-miR-324-5p, hsa-miR-124-3p, hsa-let-7f-5p, hsa-miR-375-3p, hsa-miR-200b-3p, hsa-miR-106b-5p, hsa-miR-429, hsa-miR-193b-3p, hsa-miR-205-5p, hsa-miR-199a-5p, hsa-miR-21-5p, hsa-miR-93-5p, hsa-miR-331-3p, hsa-miR-196a-5p, hsa-miR-296-5p,
hsa-let-7b, hsa-miR-34b-5p, hsa-miR-520b-3p, hsa-miR-16-5p, hsa-miR-19a-3p, hsa-miR-155-5p, hsa-miR-630, hsa-miR-425-5p, hsa-miR-130b-3p, hsa-miR-150-5p, hsa-miR-195-5p, hsa-miR-16-1-3p, hsa-miR-9-5p, hsa-miR-34a-5p, hsa-miR-335-5p, hsa-miR-34c-5p, hsa-miR-34b-3p, hsa-miR-1226-3p, hsa-miR-326, hsa-miR-17-5p, hsa-miR-449a, hsa-miR-15b-5p, hsa-miR-92a-3p, hsa-miR-20a-5p, hsa-miR-302c-3p,
hsa-miR-503-5p, hsa-miR-22-3p, hsa-miR-7-5p, hsa-miR-200a-3p, hsa-miR-125b-5p, hsa-miR-141-3p, hsa-miR-365a-3p, hsa-let-7b-5p, hsa-miR-128-3p, hsa-miR-374b-5p
